GO term: response to UV-A
Species: Bos taurus
Database: Gene Ontology annotations
Description: Any process that results in a change in state or activity of a cell or an organism (in terms of movement, secretion, enzyme production, gene expression, etc.) as a result of a UV-A radiation stimulus. UV-A radiation (UV-A light) spans the wavelengths 315 to 400 nm.
Identifier: GO:0070141
Synonyms: response to UV-A light stimulus; response to UV-A radiation stimulus; response to UVA light stimulus; response to UVA radiation stimulus
Parent terms: is a response to UV
Child terms with annotated genes: cellular response to UV-A (9)
Aspect: biological process
Evidence codes: IEA electronic annotation; ISS sequence or structural similarity

Genes annotated directly (3):
- EGFR (epidermal growth factor receptor): involved in, IEA
- CCND1 (cyclin D1): involved in, ISS
- AKT1 (AKT serine/threonine kinase 1): involved in, IEA

Further genes annotated to more specific terms (9):
MME, MMP1, MMP2, MMP3, MMP9, OPN1SW, OPN5, PPID, TIMP1
